# DWORSCHAK-PUNETHA NEURODEVELOPMENTAL SYNDROME

Organism: Rattus norvegicus
Source: Rat Genome Database disease ontology annotations
Evidence codes: ISO sequence orthology

This disease is an autosomal recessive disorder characterized mainly by global developmental delay and mildly impaired intellectual development (IQ range 77 to 85), often with behavioral abnormalities, including autism spectrum disorder and hyperactivity.

Genes annotated directly (1):
- Plxna1 (plexin A1): ISO from OMIM; ISO from ClinVar PMID:17576681

Identifier: DOID:9000876
Synonyms: DWOPNED; PLXNA1-related condition; PLXNA1-related neurodevelopmental disorder
Parent terms: is a Neurodevelopmental Disorders
